Gene set: Stroke-like episode
Species: Homo sapiens
Database: Enrichr library DisGeNET
Set type: genes associated with a disease
Resource: https://www.disgenet.org

Genes (21):
DPM3, MT-CO1, MT-CO2, MT-CO3, MT-CYB, MT-ND1, MT-ND5, MT-ND6, MT-TC, MT-TF, MT-TK, MT-TL1, MT-TQ, MT-TS1, MT-TS2, MT-TV, MT-TW, PMM2, PRNP, TTR, WFS1
